# exonucleolytic trimming to generate mature 3'-end of 5.8S rRNA from tricistronic rRNA transcript (SSU-rRNA, 5.8S rRNA, LSU-rRNA)

Organism: Candida albicans SC5314
Source: Gene Ontology annotations
Aspect: biological process
Evidence codes: IBA biological aspect of ancestor

Exonucleolytic digestion of a pre-rRNA molecule to generate the mature 3'-end of a 5.8S rRNA molecule derived from an originally tricistronic pre-rRNA transcript that contained the Small Subunit (SSU) rRNA, the 5.8S rRNA, and the Large Subunit (LSU) rRNA in that order from 5' to 3' along the primary transcript.

Genes annotated directly: involved in, IBA (6):
CAALFM_C106540CA, RRP6, CAALFM_C101160CA, RRP42, CAALFM_C209160WA, CAALFM_C403740WA

Identifier: GO:0000467
Parent terms: is a rRNA 3'-end processing; part of maturation of 5.8S rRNA from tricistronic rRNA transcript (SSU-rRNA, 5.8S rRNA, LSU-rRNA)
